RPL23A (Homo sapiens): relations recorded in MSigDB transcription factor motif sets

RPL23A has its expression controlled by ATF1; BACH1; BACH2; HMGA1; HNF1A; JUN; LEF1; REL; TCF4.